# STING complex

Organism: Mus musculus
Source: Gene Ontology annotations
Aspect: cellular component
Evidence codes: IEA electronic annotation; IPI physical interaction; ISO sequence orthology

A protein dimer containing two STING monomers. It binds cyclic purine di-nucleotides. Activation of the sting complex by 2',5'-3'-5'-cyclic GMP-AMP activates nuclear transcription factor kB (NF-kB) and interferon regulatory factor 3 (IRF3) which then induce transcription of the genes encoding type I IFN and cytokines active in the innate immune response.

Genes annotated directly (1):
- Sting1 (stimulator of interferon response cGAMP interactor 1): part of, IPI PMID:23910378; IEA; ISO

Identifier: GO:1990231
Synonyms: stimulator of interferon genes complex
Parent terms: is a membrane protein complex; part of cytoplasmic vesicle membrane
